Colon_Yokoe08_38genes
Homo sapiens, GeneSigDB

Table 1. Expression of STK31 mRNA in colorectal cancer

Tissue: Colon
Study organism: Human
Platform: Agilent_Human1_cDNA
Source paper: PMID 18281482, Table11

Genes (37):
CACNA1S, CAPN3, CENPF, CXCR2, DPEP1, FABP6, FAM216A, FBXL2, GABBR1, GREB1, IVD, JADE3, LACTB2, LRP8, MAGEA11, MAT2A, MMP11, MOK, MPP3, MVK, NPTX2, NUP43, OVGP1, PDXDC1, PTGER4,
RRAD, SLC7A5, SRSF1, STK31, TDRD9, TFDP1, TRIP13, TUBB4A, UBE4A, WFS1, ZNF200, ZNF783
